# COX7A2L

Organism: Homo sapiens
Source: miEAA, miRTarBase mature

microRNAs (12):
- hsa-miR-29c-3p
- hsa-miR-29b-3p
- hsa-miR-6835-3p
- hsa-miR-767-5p
- hsa-miR-29a-3p
- hsa-miR-324-3p
- hsa-miR-6501-3p
- hsa-miR-26b-5p
- hsa-miR-302b-5p
- hsa-miR-330-3p
- hsa-miR-302d-5p
- hsa-miR-218-5p
